# syncytium formation

Organism: Homo sapiens
Source: miEAA, miRPathDB GO Biological process mature

microRNAs (2):
hsa-miR-124-3p, hsa-miR-34a-5p
